Organism: Homo sapiens
Source: Harmonizome dataset GeneRIF Biological Term Annotations
Set type: biological term
Association: gene-biological term associations from literature-supported statements describing functions of genes
Measurement: association by literature curation

Genes (46):
- XRCC1 (X-ray repair cross complementing 1)
- CHI3L1 (chitinase 3 like 1)
- XRCC3 (X-ray repair cross complementing 3)
- ATM (ATM serine/threonine kinase)
- BRCA1 (BRCA1 DNA repair associated)
- MAPK1 (mitogen-activated protein kinase 1)
- PIK3CA (phosphatidylinositol-4,5-bisphosphate 3-kinase catalytic subunit alpha)
- VCAM1 (vascular cell adhesion molecule 1)
- EPCAM (epithelial cell adhesion molecule)
- TGFB1 (transforming growth factor beta 1)
- MIR143 (microRNA 143)
- SLC29A1 (solute carrier family 29 member 1 (Augustine blood group))
- FOXM1 (forkhead box M1)
- KDR (kinase insert domain receptor)
- HLA-B (major histocompatibility complex, class I, B)
- PRR13 (proline rich 13)
- TP53 (tumor protein p53)
- EGFR (epidermal growth factor receptor)
- MAPK3 (mitogen-activated protein kinase 3)
- CYP2B6 (cytochrome P450 family 2 subfamily B member 6)
- CYP2C19 (cytochrome P450 family 2 subfamily C member 19)
- SHMT1 (serine hydroxymethyltransferase 1)
- GSTP1 (glutathione S-transferase pi 1)
- PTEN (phosphatase and tensin homolog)
- SNCA (synuclein alpha)
- ERBB2 (erb-b2 receptor tyrosine kinase 2)
- CCL17 (C-C motif chemokine ligand 17)
- UGT1A1 (UDP glucuronosyltransferase family 1 member A1)
- ERCC2 (ERCC excision repair 2, TFIIH core complex helicase subunit)
- ERCC1 (ERCC excision repair 1, endonuclease non-catalytic subunit)
- FCGR2A (Fc gamma receptor IIa)
- FCGR3A (Fc gamma receptor IIIa)
- DCC (DCC netrin 1 receptor)
- KRT19 (keratin 19)
- RRM1 (ribonucleotide reductase catalytic subunit M1)
- AURKA (aurora kinase A)
- THBS1 (thrombospondin 1)
- TYMS (thymidylate synthetase)
- BRAF (B-Raf proto-oncogene, serine/threonine kinase)
- MIR200B (microRNA 200b)
- IDH1 (isocitrate dehydrogenase (NADP(+)) 1)
- VEGFA (vascular endothelial growth factor A)
- KRAS (KRas proto-oncogene, GTPase)
- TBC1D9 (TBC1 domain family member 9)
- KIR3DS1 (killer cell immunoglobulin like receptor, three Ig domains and short cytoplasmic tail 1)
- IRF1 (interferon regulatory factor 1)

Set: pfs
